Disease: medium chain acyl-CoA dehydrogenase deficiency
Species: Mus musculus
Database: Alliance of Genome Resources disease annotations
Description: A lipid metabolism disorder that is characterized by a deficiency of the enzyme medium chain acyl-CoA dehydrogenase that results in the inability to convert medium chain fatty acids to energy, particularly during fasting.
Identifier: DOID:0080153
Synonyms: ACADMD; ACADM deficiency; Carnitine Deficiency Secondary To Medium-Chain Acyl-Coa Dehydrogenase Deficiency; deficiency of medium-chain acyl-coa dehydrogenase; MCAD; MCAD deficiency
Parent terms: is a lipid metabolism disorder
Evidence codes: IEA electronic annotation; TAS traceable author statement

Associated genes (1):
- Acadm (acyl-Coenzyme A dehydrogenase, medium chain): implicated via orthology, IEA based on ACADM (Hsa), Mcad (Dme) | implicated, TAS (Acadm<tm1Uab>) PMID:16121256
